Organism: Xenopus laevis
Source: Gene Ontology annotations
Aspect: biological process
Evidence codes: IEA electronic annotation

Genes annotated directly: acts upstream of or within, IEA (5):
- upp2.L (uridine phosphorylase 2 L homeolog)
- upp1.L (uridine phosphorylase 1 L homeolog)
- nt5e.S (5'-nucleotidase, ecto (CD73) S homeolog)
- upp2.S (uridine phosphorylase 2 S homeolog)
- nt5e.L (5'-nucleotidase, ecto (CD73) L homeolog)

Further genes annotated to more specific terms (53):
tpi1.L, pfkp.L, nudt16.L, aldoc.L, pde4c.S, eno4.L, gpi.L, hk3.L, pklr.S, pgam1.L, aldoa.L, pgk1.L, pgam2.S, hk1.L, pgk1.S, eno1.S, dut.S, gck.L, pkm.S, hkdc1.S, pgam2.L, hkdc1.L, foxk2.L, pfkm.L, pklr.L,
aldob.L, dut.L, pde8a.S, pde4b.L, cnp.S, eno1.L, gpi.S, samhd1.L, bpgm.S, cnp.L, pgam1.S, hk3.S, pfkp.S, gapdh.L, itpa.L, pkm.L, pde8a.L, dctpp1.L, tpi1.S, pde4a.S, bpgm.L, aldob.S, eno3.L, pfkm.S, itpa.S,
aldoa.S, gapdh.S, pde4b.S

GO term: nucleotide catabolic process
The chemical reactions and pathways resulting in the breakdown of nucleotides, any nucleoside that is esterified with (ortho)phosphate or an oligophosphate at any hydroxyl group on the glycose moiety; may be mono-, di- or triphosphate; this definition includes cyclic-nucleotides (nucleoside cyclic phosphates).
Identifier: GO:0009166
Synonyms: nucleotide breakdown; nucleotide catabolism; nucleotide degradation
Parent terms: is a nucleotide metabolic process; is a nucleoside phosphate catabolic process
Child terms with annotated genes: purine nucleotide catabolic process (46); pyrimidine nucleotide catabolic process (3); deoxyribonucleoside triphosphate catabolic process (7); cyclic nucleotide catabolic process (8); ribonucleotide catabolic process (44); pyridine nucleotide catabolic process (38)
